microRNA set: male germ-line stem cell asymmetric division (GO:0048133)
Species: Homo sapiens
Database: miEAA, GO Annotations indirect mature

microRNAs (1):
hsa-miR-26b-5p
